Organism: Homo sapiens
Source: Harmonizome dataset Pathway Commons Protein-Protein Interactions
Set type: interacting protein
Association: protein-protein associations from low-throughput or high-throughput protein-protein interaction data
Measurement: association by data aggregation

Genes (2):
HNF4A, GC

Gene set: CYP2R1
cytochrome P450, family 2, subfamily R, polypeptide 1. This gene encodes a member of the cytochrome P450 superfamily of enzymes. The cytochrome P450 proteins are monooxygenases which catalyze many reactions involved in drug metabolism and synthesis of cholesterol, steroids and other lipids. This enzyme is a microsomal vitamin D hydroxylase that converts vitamin D into the active ligand for the vitamin D receptor. A mutation in this gene has been associated with selective 25-hydroxyvitamin D deficiency. [provided by RefSeq, Jul 2008] (NCBI Entrez Gene Database, 120227)
Link: http://www.ncbi.nlm.nih.gov/gene/120227
